PMC7924267-media-18.xlsx-up M3-feature
Homo sapiens, Enrichr library Rummagene signatures

Study: PMC7924267
Set type: gene sets mined from supplementary tables of open-access papers
Resource: https://rummagene.com/

Labelled up (426):
ABCA7, ABTB3, ACAP1, ACP3, ADAM19, ADD3, ADGRE1, ADGRE2, ADGRE5, ADGRG3, AGTPBP1, ALDH1A2, ALPL, ANKRD13D, ANKRD33B, ANKRD44, AOAH, AP2A1, APBB1IP, ARG1, ARHGAP24, ARHGAP26, ARHGAP45, ARHGEF1, ARID4B,
ASGR2, BAZ1A, BCL6, BID, BIN2, BRD9, BST1, CA4, CACNA1E, CAMKK2, CBFA2T3, CCDC69, CCDC88B, CCDC88C, CCND3, CD101, CD177, CD1D, CD244, CD247, CD300A, CD300E, CD300LB, CD48, CD55,
CDA, CDC42EP3, CDH23, CDKN2D, CEACAM1, CEACAM3, CEACAM4, CEACAM5, CEACAM6, CEACAM7, CELF2, CFLAR, CFP, CHD3, CHST15, CLEC12A, CLEC12B, CLEC4D, CLEC4F, CMTM4, COL23A1, CORO1A, CPD, CPPED1, CREB5,
CSF3R, CSGALNACT1, CSK, CSNK1G2, CST7, CYFIP2, CYP4F3, CYTIP, DACH1, DENND3, DGKD, DIAPH1, DNAJA4, DNAJB1, DOCK5, DYSF, E2F2, ECE1, EHBP1L1, EHD1, EIF4E3, EMB, EPHB1, ERICH1, ERMN,
EXT1, F5, FAM117A, FAM117B, FBN2, FBXL5, FCGR3A, FCGR3B, FCN1, FCN2, FDFT1, FFAR2, FGD2, FGD3, FGF13, FGR, FKBP4, FLI1, FLT3, FMNL1, FRY, FYB1, FYN, GABBR1, GALNT14,
GALNT3, GAPT, GBP1, GBP2, GBP3, GCH1, GLT1D1, GNG2, GPAT3, GPR160, GPR20, GRK6, H2AC4, H2AC8, H2BC11, H2BC18, H2BC5, HAL, HCK, HDAC4, HDAC9, HELZ2, HK2, HK3, HMGB2,
HRH2, HSH2D, HSP90AA1, HSP90AA4P, HSPA1A, HSPA1B, HSPD1, HSPH1, IFI44L, IKZF1, IL17RA, IL18R1, IL18RAP, IL1R2, INPP5A, INPP5D, IPCEF1, IRAG2, IRAK3, IRF1, IRF7, ISG20, ITGA4, ITGA7, ITGAL,
ITGAM, JAK2, JAK3, JAML, KAT6A, KCNH3, KCNJ15, KCNJ2, KDM4B, KIAA0513, KIF21B, KLF13, KLF2, KLHL2, KSR1, L1TD1, LAT2, LBR, LCN2, LILRA1, LILRA2, LILRA3, LILRA4, LILRA5, LILRA6,
LILRB1, LILRB2, LILRB5, LIN7A, LIPC, LIPN, LMNB1, LMO2, LMTK2, LOXHD1, LRRK2, LTF, LYN, LYST, MAP2K6, MAP3K1, MAP3K3, MAP4K4, MAPK14, MAST3, MBOAT2, MBOAT7, MCTP2, MED13L, MEF2C,
MEFV, MEGF9, METTL9, MGAM, MGAM2, MMP25, MMP8, MMP9, MNDA, MPP7, MSMO1, MTARC1, MTSS1, MX1, MX2, MXD1, MXD3, MYLIP, MYO1F, MYO1G, NACC2, NADK, NAIP, NAMPT, NARF,
NBEAL2, NCF1, NCF1B, NCF1C, NDRG1, NEDD9, NEURL1, NFAM1, NFE2, NFKBIZ, NFXL1, NIN, NLRP1, NLRP12, NOD2, NOL4L, NOS1AP, NOTCH2, NRG1, NTNG2, NTSR1, NUMB, OPRM1, OSBPL5, OTOF,
P2RX1, P2RY2, PADI4, PAG1, PDE4D, PELI2, PFKFB2, PFKFB4, PGGHG, PHF21A, PID1, PIGX, PIK3CD, PLAC8, PLAGL2, PLBD1, PLCB1, PLCG2, PLIN5, PLXNC1, POU2F2, PPM1F, PPP1R15A, PPP1R42, PRAM1,
PRKCA, PRKCB, PROK2, PRR16, PSG1, PSG3, PSG4, PSG6, PSG7, PSG8, PSG9, PSTPIP1, PTEN, PTGIR, PTPRC, PTPRE, PTPRJ, PYHIN1, RAB3D, RAB44, RALGAPA2, RAP1GAP2, RASAL3, RASGRP2, RASGRP4,
RASSF2, REC8, RGS14, RIN3, RIPOR2, RNF213, RNF24, RSAD2, RUFY4, RUNX3, RXRA, RYBP, S100Z, S1PR3, SCLT1, SELL, SEMA4D, SERPINA1, SETBP1, SH2B2, SH2D1B, SH2D3C, SH3BP2, SLAMF7, SLC15A4,
SLC16A7, SLC24A4, SLC25A37, SLC26A8, SLC2A14, SLC2A3, SLC2A6, SLC37A3, SLCO3A1, SMAD3, SMAP2, SMARCD3, SMCHD1, SORL1, SP110, SPEN, SPOCK1, SPOPL, SPTLC2, SREBF2, SRPK1, SRRM2, SSH2, ST6GALNAC3, STAT5B,
STK10, STK17B, STK26, STK38, SULF2, SULT1B1, SYTL1, TBC1D8, TBL1X, TBL1Y, TBXAS1, TCF7L2, TDRD9, TENM1, TESC, TMEM131L, TMEM154, TMEM71, TMTC1, TMTC2, TNFRSF1B, TNFRSF8, TNFSF10, TNIP1, TNK2,
TOR1B, TRAF3IP3, TRERF1, TRPM6, TSPAN2, TSPAN32, TUBA4A, ULK1, USP15, USP3, UTRN, VCAN, VNN1, VSIR, WSB1, XAF1, XPO6, XYLT1, ZAP70, ZBP1, ZBTB16, ZC3HAV1, ZDHHC19, ZDHHC20, ZFAND2A,
ZNF292
